microRNA set: Atl1
Species: Mus musculus
Database: miEAA, miRTarBase mature

microRNAs (1):
- mmu-miR-181a-5p
